Organism: Caenorhabditis elegans
Source: WormEnrichr library Anatomic Associations WormBase 2018
Set type: genes associated with an anatomical structure

Genes (199):
unc-32 aakg-4 inx-3 npr-22 dop-5 unc-47 slc-46A ntc-1 ins-28 ric-19 spp-12 golg-2 ced-3 unc-129 nlp-15 ins-8 ptps-1 ins-5 rig-5 lite-1 inx-12 unc-53 ins-7 frpr-4 ceh-2
srxa-5 gon-14 acc-1 sacm-1L ser-2 cca-1 aakb-1 qdpr-1 ins-36 ztf-2 flp-13 hlh-3 pfk-1.1 dyn-1 tsp-17 hlh-14 gpla-1 ncam-1 nhr-84 nhr-62 hrpc-1 nhr-207 aakg-5 nhr-50 dkf-2
inx-13 unc-103 paqr-2 gfi-1 shl-1 gpa-2 ntr-1 cysl-1 unc-7 T27A8.2 acr-15 twk-46 unc-73 zag-1 pdfr-1 goa-1 gei-8 F41C3.8 prdx-2 ins-26 egl-19 bas-1 C10C6.7 unc-86 pha-2
ceh-22 inx-7 sams-5 ets-5 eat-4 egl-36 unc-6 che-3 vav-1 hlh-1 his-9 flp-5 flp-4 npr-1 aho-3 ins-18 nlp-13 unc-77 mgl-1 rict-1 ace-2 unc-46 flp-6 aak-2 ife-4
ins-15 ins-11 K11H12.7 frpr-18 unc-4 ceh-34 rsp-1 mir-34 tmc-1 syg-1 ztf-1 flp-17 cam-1 dkf-1 mps-3 abf-2 akt-1 mpz-1 odr-1 ceh-28 cat-4 pnc-1 hlh-2 hex-1 rpa-2
mgl-2 dct-13 dop-3 abcf-3 cat-1 tyra-2 dop-4 xrn-2 plr-1 kal-1 gar-3 npr-6 ceh-19 gur-3 rig-6 eat-20 rig-3 rsbp-1 nlp-3 inx-9 ins-17 hst-3.1 alr-1 vab-15 ins-4
glr-2 ncr-1 flp-1 nhr-208 sng-1 nlp-19 flp-2 unc-64 srab-4 ins-1 gcc-1 ser-4 inx-5 cho-1 fax-1 sptf-3 flp-21 ttx-3 scd-2 tph-1 glr-8 tor-2 ceh-20 ser-7 mnm-2
gcn-1 unc-17 mig-10 ins-10 tbx-2 mgl-3 nca-2 rig-1 dbl-1 zig-4 ccdc-149 ten-1 nlp-8 egl-17 mod-5 akt-2 lury-1 unc-9 trxr-1 flp-15 pkc-2 phip-1 nlp-18 flp-18

Gene list: pharyngeal neuron(WBbt:0005439)
